# Clear Cell Meningioma

Organism: Homo sapiens
Source: DisGeNET, all sources
Class: Neoplastic Process

Score 0.3 or more (12):
AKT1, ALAD, CST3, CSTB, CTSL, HES1, NF2, PGR, PTEN, SMO, MLLT10, BAP1

Score below 0.1, mostly text-mined (2):
SMARCE1, CA9

UMLS: C0431121
